Organism: Sus scrofa
Source: Gene Ontology annotations
Aspect: cellular component
Evidence codes: IEA electronic annotation

Genes annotated directly (2):
- MMP2 (matrix metallopeptidase 2): part of, IEA
- XIAP: part of, IEA

Further genes annotated to more specific terms (4):
- KLK8 (kallikrein related peptidase 8)
- PLAT (plasminogen activator, tissue type)
- SERPINA5 (serpin family A member 5)
- SERPINE1 (serpin family E member 1)

GO term: protease inhibitor complex
A heterodimeric protein complex that contains a protease inhibitor and a protease; formation of the complex inhibits protease activity.
Identifier: GO:0097179
Parent terms: is a peptidase inhibitor complex
Child terms with annotated genes: serine protease inhibitor complex (4)
